Gene list: Juvenile Pauciarticular Chronic Arthritis
Species: Homo sapiens
Database: Harmonizome dataset DisGeNET Gene-Disease Associations
Link: https://www.disgenet.org/browser/0/1/0/C2931171
Set type: disease
Association: gene-disease associations curated from genetic association studies
Measurement: genetic association by data aggregation from genome-wide association and other genetic association studies

Genes (23):
RMI2 LNPEP ANKRD55 STAT1 ZFP36L1 FAS PTPN22 PRR5L LTBR IL2RA COG6 UBE2L3 CD247 IL2RB IL6R ATXN2 STAT4 PTPN2 TIMMDC1 TYK2 JAZF1 CCR3 RUNX1
